# PD231283

Organism: Homo sapiens
Source: Probes & Drugs

Targets (6):
- LMNA (lamin A/C): biochemical pActivity 4.9
- PTPN11 (protein tyrosine phosphatase non-receptor type 11): biochemical pActivity 4.95
- HTT (huntingtin): biochemical pActivity 6.3
- AMPC: biochemical pActivity 5.55
- RORC (RAR related orphan receptor C): biochemical pActivity 4.45
- GAA (alpha glucosidase): biochemical pActivity 5.6
